FBXO22 (Homo sapiens): relations recorded in curated interaction databases

FBXO22 interacts with AAR2 (BioGRID) [PMID 28515276]; AHCY (IntAct) [PMID 28877994]; ARIH1 (BioGRID) [PMID 27565346]; BACH1 (IntAct/BioGRID) [PMID 28514442, 29459360, 31257023, 33961781]; BCAR1 (BioGRID) [PMID 33001583]; BSG (BioGRID) [PMID 28117675]; CCNF (BioGRID) [PMID 36114006]; CDKN1A (BioGRID) [PMID 30808376]; CDKN1C (BioGRID) [PMID 36127346]; CENPJ (IntAct/BioGRID) [PMID 26638075]; CFTR (IntAct) [PMID 29924966]; CHEK2 (IntAct/BioGRID) [PMID 23178491]; CIT (BioGRID) [PMID 31586073]; COPS5 (IntAct/BioGRID) [PMID 19615732, 21145461]; COPS6 (IntAct/BioGRID) [PMID 19615732]; CTTN (IntAct) [PMID 28877994]; CUL1 (IntAct/BioGRID) [PMID 21145461, 22268729, 29103612, 29945959, 31217475, 32249768]; CUL3 (BioGRID) [PMID 35563538]; CYLD (BioGRID) [PMID 31067453]; EFTUD2 (BioGRID) [PMID 28515276]; ESR1 (BioGRID) [PMID 30418174]; FSCN1 (BioGRID) [PMID 31298480]; JUN (IntAct) [PMID 25609649]; KDM4A (BioGRID) [PMID 31138683]; KDM4B (BioGRID) [PMID 30418174, 33706682].
FBXO22 interacts with KDM4C (BioGRID) [PMID 33558705]; KLF4 (BioGRID) [PMID 26087183]; LATS2 (BioGRID) [PMID 36515852]; MAP1LC3B (BioGRID) [PMID 33545068]; MDM2 (BioGRID) [PMID 31138683]; MYC (BioGRID) [PMID 29467282, 36424410]; NAPA (IntAct) [PMID 28877994]; NAPG (IntAct) [PMID 28877994]; NCOR1 (BioGRID) [PMID 33706682]; NCOR2 (IntAct/BioGRID) [PMID 26496610]; PHGDH (IntAct) [PMID 28877994]; PHLPP1 (BioGRID) [PMID 34182063]; PIH1D1 (BioGRID) [PMID 28515276]; PLEKHA7 (IntAct) [PMID 28877994]; PRKN (BioGRID) [PMID 32929329, 35256949, 35509820]; PRPF8 (BioGRID) [PMID 28515276]; PTEN (BioGRID) [PMID 32249768]; PTP4A1 (BioGRID) [PMID 28675297]; RBX1 (BioGRID) [PMID 12481031, 33504946]; RECQL4 (BioGRID) [PMID 29229926]; RPN1 (IntAct) [PMID 28877994]; RPRD1B (IntAct) [PMID 28877994]; RPSA (IntAct) [PMID 28877994]; RRBP1 (IntAct) [PMID 28877994]; RSPRY1 (IntAct) [PMID 28877994].
FBXO22 interacts with RUFY1 (BioGRID) [PMID 36282215]; SAFB (IntAct) [PMID 28877994]; SDC4 (IntAct) [PMID 28877994]; SEC13 (IntAct) [PMID 28877994]; SEC23A (IntAct) [PMID 28877994]; SEC23B (IntAct) [PMID 28877994]; SEC24C (IntAct) [PMID 28877994]; SEH1L (IntAct) [PMID 28877994]; SEMA7A (IntAct) [PMID 28877994]; SEPHS1 (IntAct) [PMID 28877994]; SEPTIN2 (IntAct) [PMID 28877994]; SEPTIN7 (IntAct) [PMID 28877994]; SERPINH1 (IntAct) [PMID 28877994]; SET (IntAct) [PMID 28877994]; SETD1A (IntAct) [PMID 28877994]; SF1 (IntAct) [PMID 28877994]; SFPQ (IntAct) [PMID 28877994]; SGF29 (IntAct) [PMID 28877994]; SGTA (IntAct) [PMID 28877994]; SH3GL1 (IntAct) [PMID 28877994]; SH3KBP1 (IntAct) [PMID 28877994]; SHKBP1 (IntAct) [PMID 28877994]; SIK1 (BioGRID) [PMID 27592030]; SIPA1L3 (IntAct) [PMID 28877994]; SKP1 (IntAct/BioGRID) [PMID 17463251, 26087183, 26496610, 27705803, 29945959, 30596474 and 6 more].
FBXO22 interacts with SLBP (IntAct) [PMID 28877994]; SMN1 (IntAct) [PMID 28877994]; SMN2 (IntAct) [PMID 28877994]; SMTN (IntAct) [PMID 28877994]; SNAI1 (BioGRID) [PMID 29945959]; SNRNP70 (IntAct) [PMID 28877994]; SNW1 (IntAct) [PMID 28877994]; SNX9 (IntAct) [PMID 28877994]; SORBS1 (IntAct) [PMID 28877994]; SORBS2 (IntAct) [PMID 28877994]; SPINT1 (IntAct) [PMID 28877994]; SPTAN1 (IntAct) [PMID 28877994]; SPTBN1 (IntAct) [PMID 28877994]; SQSTM1 (IntAct) [PMID 28877994]; SRC (IntAct) [PMID 28877994]; SRR (BioGRID) [PMID 25336657]; SRRM2 (IntAct) [PMID 28877994]; SRRT (IntAct) [PMID 28877994]; SSR1 (IntAct) [PMID 28877994]; STK11 (BioGRID) [PMID 31217475]; STOML2 (IntAct) [PMID 28877994]; STON2 (IntAct) [PMID 28877994]; TGOLN2 (BioGRID) [PMID 35696571]; TP53 (BioGRID) [PMID 30808376, 31138683]; TP53BP1 (IntAct/BioGRID) [PMID 29656893].
FBXO22 interacts with TRIM25 (BioGRID) [PMID 29117863]; TRIM67 (BioGRID) [PMID 36215168]; TTC9C (BioGRID) [PMID 33961781]; ZRANB1 (BioGRID) [PMID 35944360].
FBXO22 is in a complex with CUL1 (IntAct) [PMID 14681455, 15520277, 34445249]; RBX1 (IntAct) [PMID 14681455, 15520277, 34445249]; SKP1 (IntAct) [PMID 14681455, 15520277, 34445249].